Relations of Homo sapiens PRSS50 in MSigDB transcription factor motif sets, through Pathway Commons

PRSS50 has its expression controlled by ITGAL; NR1H4.